# Usher syndrome type 2

Organism: Homo sapiens
Source: DisGeNET, all sources
Class: Disease or Syndrome

Score 0.3 or more (3):
USH2A, PDZD7, MYO7A

Score 0.1 to 0.3 (1):
- ADGRV1 (adhesion G protein-coupled receptor V1)

Score below 0.1, mostly text-mined (4):
- WHRN (whirlin)
- CHML (CHM like Rab escort protein)
- ERG (ETS transcription factor ERG)
- NR4A3 (nuclear receptor subfamily 4 group A member 3)

UMLS: C0339534
